# PMC2710138__F2

Organism: Homo sapiens
Source: Harmonizome dataset PFOCR Pathway Figure Associations 2024
Set type: pathway
Association: protein-pathway associations extracted from figures in published literature
Measurement: association by literature curation

Phosphatidylinositol 3–kinase (PI3K) signaling pathway (Pathway Figure Optical Character Recognition, )

Genes (9):
TSC2 BAD TSC1 RAC1 PDK1 PTEN CDC42 RHEB MDM2

Study: PMC2710138
Link: https://pfocr.wikipathways.org/figures/PMC2710138__F2.html
